# myeloid neoplasm

Organism: Homo sapiens
Source: DISEASES (Jensen lab), knowledge channel; confidence from 1 to 5

A bone marrow cancer that is formed of any one of the bone marrow cells belonging to the granulocytic (neutrophil, eosinophil, basophil), monocytic/macrophage, erythroid, megakaryocytic and mast cell lineages.

Genes annotated directly: confidence 5, MedlinePlus (20):
BRAF TET2 PDGFRA AAMP IDH1 CALR IDH2 FIP1L1 CCND1 FCRL4 ORAI1 FGFR3 JAK2 MPL LIG4 MAF THPO PWWP3A STIM1 IRF4

Further genes annotated to more specific terms (3):
- BCR (BCR activator of RhoGEF and GTPase)
- ABCB7 (ATP binding cassette subfamily B member 7)
- ABL1 (ABL proto-oncogene 1, non-receptor tyrosine kinase)

Identifier: DOID:0070004
Synonyms: myeloid malignancy; myeloid tumor; myeloproliferative disorder; myeloproliferative disorders
Parent terms: is a bone marrow cancer
Child terms with annotated genes: myeloid and lymphoid neoplasms with eosinophilia and abnormalities of PDGFRA, PDGFRB, and FGFR1 (2); myeloproliferative neoplasm (7); thrombocytosis (5); myelofibrosis (6); chronic myeloid leukemia (3); Leukemoid Reaction (2); multiple myeloma (9)
